Pathway: TLR NFkB
Species: Homo sapiens
Database: INOH, ConsensusPathDB

Genes (69):
PSMA3, MAP3K7, PSMA1, PSMA4, IKBKB, PSMA2, SKP1, PSMD5, PSMD10, PSMB4, PSMA6, PSMD2, PSMC4, PSMD7, IRAK1, TLR4, IL1RAP, PSMB7, NFKB1, PSMB6, PSMB1, PSMB3, IL1A, PSMC3, CD14,
PSMB5, IL1B, PSMD3, PSMB8, PSMD13, IKBKG, PEDS1, NFKBIB, JUN, NFKBIA, PSMD8, RELA, CHUK, UBE2V1, PEDS1-UBE2V1, NFKBIE, MYD88, PSMA7, LY96, BTRC, PSMC1, ECSIT, TAB1, PSMD9, LBP,
TOLLIP, PSMD12, PSMC5, TAB2, PSMB10, IL1R1, PSMA5, PSMD11, PSMB2, PSMC2, UBE2N, TRAF6, PSMB9, PSMD6, PSMD1, PSMD4, CUL1, IRAK4, FBXW7
